GO term: O-phosphoseryl-tRNA(Sec) selenium transferase activity
Species: Canis lupus familiaris
Database: Gene Ontology annotations
Description: Catalysis of the reaction: O-phospho-L-seryl-tRNA(Sec) + selenophosphate + H2O = L-selenocysteinyl-tRNA(Sec) + 2 phosphate.
Identifier: GO:0098621
Synonyms: O-phospho-L-seryl-tRNA(Sec):L-selenocysteinyl-tRNA synthase; O-phosphoseryl-tRNA:selenocysteinyl-tRNA synthase; phosphoseryl-selenocysteinyl-tRNA selenium transferase activity; SepSecS
Parent terms: is a selenotransferase activity; is a catalytic activity, acting on a tRNA
Aspect: molecular function
Evidence codes: IEA electronic annotation

Genes annotated directly (1):
- SEPSECS (Sep (O-phosphoserine) tRNA:Sec (selenocysteine) tRNA synthase): enables, IEA
